IL-9 Signaling Pathway WP1320
Danio rerio, FishEnrichr library WikiPathways 2018

Set type: genes taking part in a curated pathway

Genes (14):
grb2b irs1 jak1 jak3 kat5b map2k1 map2k2b mapk1 mapk3 pik3r1 ptpn11a stat1a stat3 vcp
